Set: Hyperopia
Species: Homo sapiens
Database: Enrichr library DisGeNET
Set type: genes associated with a disease
Resource: https://www.disgenet.org

Genes (84):
ADNP, ANKRD11, APLP2, ATF6, ATP6AP1, B3GAT3, BEST1, CACNA1F, CHAMP1, CHMP1A, CHST3, CLDN16, CNGA3, CNGB3, CRB1, CTCF, DMBX1, EIF2AK3, EMC1, ERCC6, ERCC8, ERMARD, FAM111A, FGD1, FKTN,
FLCN, FOXL2, GATAD2B, GNAT2, GUCY2D, HERC2, HGF, IFT52, IQSEC2, KANSL1, KDM5C, KERA, KIDINS220, LCA5, LMNA, MAG, MAGEL2, MBD5, MFRP, MITF, MKRN3, MKRN3-AS1, NDN, NFIX, NMNAT1,
NOG, NPAP1, NSD1, PCNT, PDE6C, PDE6H, PDGFRB, PIGT, POGZ, POMT2, PPM1D, PQBP1, PWAR1, PWRN1, RAD50, RDH12, RPGR, RS1, SIN3A, SLC6A8, SMAD4, SNHG14, SNORD115-1, SNORD116-1, SNRPN,
SON, TCTN2, TRPV4, TYR, USP9X, WDR19, YME1L1, ZMPSTE24, ZNF148
